QL.pa
Caenorhabditis elegans, Alliance of Genome Resources curated wild-type expression

post-embryonic cell of pedigree QL.pa

Identifier: WBbt:0007277
Parent terms: is a post-embryonic cell

Genes expressed here (9):
- mab-5 (Homeobox protein mab-5): (Nematoda Life Stage, in situ reporter) PMID:1346230
- ani-1 (Anillin-like protein 1): (Nematoda Life Stage, in situ reporter) PMID:25843030
- cam-1 (Tyrosine-protein kinase receptor cam-1): (Nematoda Life Stage, in situ reporter) PMID:10476968
- toe-2 (Target of ERK kinase mpk-1): (Nematoda Life Stage, in situ reporter) PMID:24961802
- pig-1 (Maternal embryonic leucine zipper kinase): (Nematoda Life Stage, in situ reporter) PMID:16774992
- mig-2 (Ras-related C3 botulinum toxin substrate 1;Signal recognition particle protein): (Nematoda Life Stage, in situ reporter) PMID:9298900
- cor-1 (Coronin-like protein cor-1): (Nematoda Life Stage, in situ reporter) PMID:23784779
- egl-46 (Transcription factor egl-46): (Nematoda Life Stage, in situ reporter) PMID:11274062
- unc-40 (Netrin receptor unc-40): (Nematoda Life Stage, in situ reporter) PMID:8861903
